# SIX2-related frontonasal dysplasia ORPHA:488437

Organism: Homo sapiens
Source: Enrichr library Orphanet Augmented 2021
Set type: genes associated with a disease
Resource: http://www.orphadata.org/

Genes (101):
- SEMA3F (semaphorin 3F)
- PTPRF (protein tyrosine phosphatase receptor type F)
- TEAD1 (TEA domain transcription factor 1)
- EFEMP1 (EGF-like fibulin extracellular matrix protein 1)
- SNAI2 (snail family transcriptional repressor 2)
- OBSL1 (obscurin like cytoskeletal adaptor 1)
- GLI3 (GLI family zinc finger 3)
- KAZALD1 (Kazal type serine peptidase inhibitor domain 1)
- PIERCE1 (piercer of microtubule wall 1)
- LARP6 (La ribonucleoprotein 6, translational regulator)
- EGFR (epidermal growth factor receptor)
- GLI2 (GLI family zinc finger 2)
- ANTXR1 (ANTXR cell adhesion molecule 1)
- GNG12 (G protein subunit gamma 12)
- TEAD3 (TEA domain transcription factor 3)
- DAB2IP (DAB2 interacting protein)
- LYPD6 (LY6/PLAUR domain containing 6)
- SYDE1 (synapse defective Rho GTPase activating protein 1)
- SIX5 (SIX homeobox 5)
- B4GALT2 (beta-1,4-galactosyltransferase 2)
- TPBG (trophoblast glycoprotein)
- RHBDF1 (rhomboid 5 homolog 1)
- CDR2L (cerebellar degeneration related protein 2 like)
- PTPN21 (protein tyrosine phosphatase non-receptor type 21)
- NXN (nucleoredoxin)
- EPHA2 (EPH receptor A2)
- FZD8 (frizzled class receptor 8)
- GPR156 (G protein-coupled receptor 156)
- AMOTL2 (angiomotin like 2)
- SERTAD4 (SERTA domain containing 4)
- COL12A1 (collagen type XII alpha 1 chain)
- PARVA (parvin alpha)
- LRP11 (LDL receptor related protein 11)
- PACSIN3 (protein kinase C and casein kinase substrate in neurons 3)
- ARHGAP39 (Rho GTPase activating protein 39)
- PTPRU (protein tyrosine phosphatase receptor type U)
- SLC4A11 (solute carrier family 4 member 11)
- PABPC4L (poly(A) binding protein cytoplasmic 4 like)
- RBFOX2 (RNA binding fox-1 homolog 2)
- PFN2 (profilin 2)
- HOXC10 (homeobox C10)
- DAG1 (dystroglycan 1)
- GTF2IRD1 (GTF2I repeat domain containing 1)
- SNX7 (sorting nexin 7)
- FKBP9 (FKBP prolyl isomerase 9)
- GNA11 (G protein subunit alpha 11)
- FOXO6 (forkhead box O6)
- KITLG (KIT ligand)
- GLIS2 (GLIS family zinc finger 2)
- THAP10 (THAP domain containing 10)
- B9D1 (B9 domain containing 1)
- YAP1 (Yes1 associated transcriptional regulator)
- PAX9 (paired box 9)
- PRRX2 (paired related homeobox 2)
- IRX5 (iroquois homeobox 5)
- PCGF2 (polycomb group ring finger 2)
- NR2F2 (nuclear receptor subfamily 2 group F member 2)
- RTL8B (retrotransposon Gag like 8B)
- TBX1 (T-box transcription factor 1)
- A4GALT (alpha 1,4-galactosyltransferase (P1PK blood group))
- MID1 (midline 1)
- IRX3 (iroquois homeobox 3)
- TEAD4 (TEA domain transcription factor 4)
- ADAMTS15 (ADAM metallopeptidase with thrombospondin type 1 motif 15)
- LRIG3 (leucine rich repeats and immunoglobulin like domains 3)
- FKBP10 (FKBP prolyl isomerase 10)
- SCARA3 (scavenger receptor class A member 3)
- PITX1 (paired like homeodomain 1)
- ENAH (ENAH actin regulator)
- DLG5 (discs large MAGUK scaffold protein 5)
- FERMT2 (FERM domain containing kindlin 2)
- MCIDAS (multiciliate differentiation and DNA synthesis associated cell cycle protein)
- EYA4 (EYA transcriptional coactivator and phosphatase 4)
- WNT9A (Wnt family member 9A)
- PLS3 (plastin 3)
- RND3 (Rho family GTPase 3)
- DNAAF3 (dynein axonemal assembly factor 3)
- PPIC (peptidylprolyl isomerase C)
- CCNO (cyclin O)
- SIX4 (SIX homeobox 4)
- LOX (lysyl oxidase)
- CCN1 (cellular communication network factor 1)
- SIX1 (SIX homeobox 1)
- MYO1B (myosin IB)
- RAET1G (retinoic acid early transcript 1G)
- CHST3 (carbohydrate sulfotransferase 3)
- NHERF2 (NHERF family PDZ scaffold protein 2)
- ASS1 (argininosuccinate synthase 1)
- CD276 (CD276 molecule)
- PLEKHH3 (pleckstrin homology, MyTH4 and FERM domain containing H3)
- STC2 (stanniocalcin 2)
- NUAK1 (NUAK family kinase 1)
- FOXC1 (forkhead box C1)
- PITX3 (paired like homeodomain 3)
- TFAP2A (transcription factor AP-2 alpha)
- BCAR1 (BCAR1 scaffold protein, Cas family member)
- DDAH1 (dimethylarginine dimethylaminohydrolase 1)
- GPC1 (glypican 1)
- GPX8 (glutathione peroxidase 8 (putative))
- CAP2 (cyclase associated actin cytoskeleton regulatory protein 2)
- SIX2 (SIX homeobox 2)
